GO term: ligand-gated monoatomic ion channel activity involved in regulation of presynaptic membrane potential
Species: Mus musculus
Database: Gene Ontology annotations
Description: Any ligand-gated ion channel activity, occurring in the presynaptic membrane, that is involved in regulation of presynaptic membrane potential.
Identifier: GO:0099507
Synonyms: ligand gated ion channel activity involved in regulation of presynaptic membrane potential; ligand-dependent ion channel activity involved in regulation of pre-synaptic membrane potential; ligand-dependent ion channel activity involved in regulation of presynaptic membrane potential; ligand-gated ion channel activity involved in regulation of pre-synaptic membrane potential
Parent terms: is a ligand-gated monoatomic ion channel activity
Aspect: molecular function
Evidence codes: EXP inferred from experiment; IDA direct assay; IEA electronic annotation; IEP expression pattern; IMP mutant phenotype; ISO sequence orthology; NAS non-traceable author statement

Genes annotated directly (5):
- Htr3a (5-hydroxytryptamine (serotonin) receptor 3A): enables, IDA PMID:25989383; IMP PMID:25989383; NAS PMID:25989383
- Grik3 (glutamate receptor, ionotropic, kainate 3): enables, IDA (occurs in glutamatergic synapse; occurs in hippocampal formation) PMID:17620617; IEP (occurs in glutamatergic synapse; occurs in hippocampal formation) PMID:17620617; IMP (occurs in glutamatergic synapse; occurs in hippocampal formation) PMID:17620617; IEA
- Gabrr1 (gamma-aminobutyric acid type A receptor subunit rho 1): enables, EXP (occurs in glutamatergic synapse; occurs in retina) PMID:23583111; IDA (occurs in glutamatergic synapse; occurs in retina) PMID:23583111
- Grik2 (glutamate receptor, ionotropic, kainate 2 (beta 2)): enables, IDA (occurs in glutamatergic synapse; occurs in hippocampal formation) PMID:17620617; IEP (occurs in glutamatergic synapse; occurs in hippocampal formation) PMID:17620617; IMP (occurs in glutamatergic synapse; occurs in hippocampal formation) PMID:17620617; IEA
- Grin2d (glutamate receptor, ionotropic, NMDA2D (epsilon 4)): enables, ISO; IEA

Genes annotated directly: enables, IEA; ISO (7):
Grin3b, Grik4, Grik5, Gabrb1, Gabra2, Gabra5, Glra1

Genes annotated directly: enables, ISO (12):
- Gabra3 (gamma-aminobutyric acid type A receptor subunit alpha 3)
- Grik1 (glutamate receptor, ionotropic, kainate 1)
- Gria2 (glutamate receptor, ionotropic, AMPA2 (alpha 2))
- Gria4 (glutamate receptor, ionotropic, AMPA4 (alpha 4))
- Grin1 (glutamate receptor, ionotropic, NMDA1 (zeta 1))
- Gabrb2 (gamma-aminobutyric acid type A receptor subunit beta 2)
- Grin2a (glutamate receptor, ionotropic, NMDA2A (epsilon 1))
- Gria3 (glutamate receptor, ionotropic, AMPA3 (alpha 3))
- Gabra1 (gamma-aminobutyric acid type A receptor subunit alpha 1)
- Gria1 (glutamate receptor, ionotropic, AMPA1 (alpha 1))
- Grin2b (glutamate receptor, ionotropic, NMDA2B (epsilon 2))
- Kcnma1 (potassium large conductance calcium-activated channel, subfamily M, alpha member 1)
